Organism: Homo sapiens
Source: miEAA, miRTarBase mature

microRNAs (88):
hsa-miR-152-3p, hsa-miR-144-3p, hsa-miR-4692, hsa-miR-6785-5p, hsa-miR-495-3p, hsa-miR-548v, hsa-miR-4267, hsa-miR-4721, hsa-miR-548g-5p, hsa-miR-6787-3p, hsa-miR-130b-3p, hsa-miR-485-5p, hsa-miR-4690-3p, hsa-miR-3666, hsa-miR-6883-5p, hsa-miR-4645-5p, hsa-miR-301a-3p, hsa-miR-548p, hsa-miR-133a-3p, hsa-miR-298, hsa-miR-454-3p, hsa-miR-526b-5p, hsa-miR-3616-3p, hsa-miR-3194-3p, hsa-miR-9500,
hsa-miR-6501-3p, hsa-miR-509-3-5p, hsa-miR-19a-3p, hsa-miR-4499, hsa-miR-545-3p, hsa-miR-296-3p, hsa-miR-19b-3p, hsa-miR-548aw, hsa-miR-4475, hsa-miR-24-3p, hsa-miR-5571-5p, hsa-miR-130a-3p, hsa-miR-139-5p, hsa-miR-6840-3p, hsa-miR-548f-5p, hsa-miR-6893-5p, hsa-miR-5685, hsa-miR-6808-5p, hsa-miR-3202, hsa-miR-323a-5p, hsa-miR-6762-3p, hsa-miR-6825-5p, hsa-miR-6797-5p, hsa-miR-3925-5p, hsa-miR-3665,
hsa-miR-3158-5p, hsa-miR-101-3p, hsa-miR-149-3p, hsa-miR-4747-5p, hsa-miR-509-5p, hsa-miR-548x-5p, hsa-miR-124-3p, hsa-miR-4764-3p, hsa-miR-7845-5p, hsa-miR-1468-3p, hsa-miR-1249-5p, hsa-miR-6828-5p, hsa-miR-5688, hsa-miR-5196-5p, hsa-miR-1257, hsa-miR-375-3p, hsa-miR-151a-3p, hsa-miR-940, hsa-miR-7515, hsa-miR-25-3p, hsa-miR-4418, hsa-miR-4446-3p, hsa-miR-3649, hsa-miR-548e-5p, hsa-miR-1226-5p,
hsa-miR-4463, hsa-miR-4281, hsa-miR-548aj-5p, hsa-miR-4295, hsa-miR-148b-3p, hsa-miR-4673, hsa-miR-4728-5p, hsa-miR-6829-5p, hsa-miR-4514, hsa-miR-4680-5p, hsa-miR-4797-5p, hsa-miR-301b-3p, hsa-miR-148a-3p

microRNA set: MLEC
